wenzhuanti
Homo sapiens, Enrichr library Enrichr Users Contributed Lists 2020

Set type: gene lists contributed by users
Resource: https://maayanlab.cloud/Enrichr

Genes (81):
AEBP1, ANAPC13, ARL6IP1, ATP1B1, BLOC1S1, BPHL, CALML4, CDKN1C, CFAP126, CHCHD10, CLU, COX20, COX4I1, COX6C, COX7A2, COX7A2P2, COX7B, COX8A, COXFA4, DBI, DPCD, DYNLRB2, EFCAB10, ENPP2, ETFB,
EZR, FOLR1, FOXJ1, FXYD1, GPX4, HEMK1, HINT2, IFI27, IFI27L1, IFI27L2, IGFBP2, KCNJ13, KCNK1, LBP, LDHB, LRTOMT, MAP1LC3A, MCEE, MDH1, MEIG1, MIA, MLF1, MT3, NDUFA1, NDUFA11,
NDUFA12, NDUFA13, NDUFA3, NDUFB2, NDUFB6, NDUFC1, NDUFV3, PCOLCE, PCP4, PEBP1, POLR2L, PPP1R1B, PRDX5, RBP1, RDH5, ROMO1, RSPH1, RSPH9, S100A1, SLC22A17, SLC7A10, SOSTDC1, SPINT2, TMEM107, TOMM7,
TOMT, TTR, UBL5, UQCR10, UQCR11, UQCRQ
